# KEGG_MEDICUS_REFERENCE_INTEGRIN_ALPHA3BETA1_SIGNALING

Organism: Homo sapiens
Source: MSigDB 2026.2.Hs, KEGG MEDICUS pathways

Pathway Definition from KEGG: (LAM,RELN,THBS) -> ITGA3+ITGB1 -> (Adaptor,FAK,Src). Integrin alpha3beta1 signaling. Pathway ID: N01990. Pathway type: Reference. Pathway class: nt06548 Integrin signaling.

Members (38):
TLN1, THBS2, LAMC2, LAMB4, LAMA5, RELN, TLN2, SRC, LAMA1, PARVG, COMP, PTK2, ACTN4, LAMA2, LAMA4, LAMB1, ITGA3, LAMB3, PXN, FERMT1, LAMB2, PARVA, LAMC1, FERMT2, LIMS1,
VCL, FLNB, PARVB, FERMT3, LAMC3, FLNA, LIMS2, ITGB1, ACTN1, THBS1, LAMA3, THBS3, THBS4

Exact source: N01990
